Disease: pontocerebellar hypoplasia type 5
Species: Rattus norvegicus
Database: Rat Genome Database disease ontology annotations
Description: A pontocerebellar hypoplasia that is characterized by severe olivopontocerebellar hypoplasia and degeneration leading to early lethality, has material basis in autosomal recessive inheritance of mutation in the TSEN54 gene.
Identifier: DOID:0060274
Synonyms: fetal-onset olivopontocerebellar hypoplasia; PCH5
Parent terms: is a pontocerebellar hypoplasia
Evidence codes: ISO sequence orthology

Genes annotated directly (1):
- Tsen54 (tRNA splicing endonuclease subunit 54): ISO from OMIM; ISO from ClinVar PMID:18414213
